# nuclear type mitochondrial complex I deficiency 6

Organism: Drosophila melanogaster
Source: Alliance of Genome Resources disease annotations
Evidence codes: IEA electronic annotation

A nuclear type mitochondrial complex I deficiency that has material basis in homozygous or compound heterozygous mutation in the NDUFS2 gene on chromosome 1q23.

Associated genes (2):
- ND-49 (NADH dehydrogenase (ubiquinone) 49 kDa subunit): implicated via orthology, IEA based on NDUFS2 (Hsa)
- ND-49L (NADH dehydrogenase (ubiquinone) 49 kDa subunit-like): implicated via orthology, IEA based on NDUFS2 (Hsa)

Identifier: DOID:0112066
Synonyms: MC1DN6
Parent terms: is a autosomal recessive disease; is a nuclear type mitochondrial complex I deficiency
